TMEM65
Homo sapiens, miEAA, NPInter mature

microRNAs (57):
- hsa-miR-543
- hsa-miR-579-3p
- hsa-miR-548f-3p
- hsa-miR-3143
- hsa-miR-122-3p
- hsa-miR-421
- hsa-miR-7-1-3p
- hsa-miR-548o-3p
- hsa-miR-3164
- hsa-miR-9-3p
- hsa-miR-1321
- hsa-miR-380-3p
- hsa-miR-570-3p
- hsa-miR-466
- hsa-miR-379-3p
- hsa-miR-6835-3p
- hsa-miR-217-5p
- hsa-miR-19a-3p
- hsa-miR-627-5p
- hsa-miR-4284
- hsa-miR-29a-3p
- hsa-miR-495-3p
- hsa-miR-1323
- hsa-miR-1248
- hsa-miR-544a
- hsa-miR-548u
- hsa-miR-1288-3p
- hsa-miR-29b-2-5p
- hsa-miR-3163
- hsa-miR-802
- hsa-miR-5688
- hsa-miR-548a-3p
- hsa-miR-586
- hsa-miR-19b-1-5p
- hsa-miR-548e-3p
- hsa-miR-125b-2-3p
- hsa-miR-603
- hsa-miR-664a-3p
- hsa-miR-488-3p
- hsa-miR-29c-3p
- hsa-miR-764
- hsa-miR-3065-3p
- hsa-miR-499a-3p
- hsa-miR-4302
- hsa-miR-144-3p
- hsa-miR-7-2-3p
- hsa-miR-605-5p
- hsa-miR-140-3p
- hsa-miR-545-3p
- hsa-miR-125a-3p
- hsa-miR-425-3p
- hsa-miR-411-3p
- hsa-miR-759
- hsa-miR-924
- hsa-miR-548p
- hsa-miR-944
- hsa-miR-101-3p
